Transcription factor: ZNF8 (zinc finger protein 8)
Species: Homo sapiens
Database: TransmiR v3, ChIP-seq

Level 1: binding at a predicted promoter (8):
hsa-mir-548d-2, hsa-mir-4255, hsa-mir-12136, hsa-mir-3648-1, hsa-mir-6786, hsa-mir-6724-3, hsa-mir-10401, hsa-mir-6724-1

Level 2: binding at a promoter supported by high-throughput data (1):
hsa-mir-612
